Organism: Caenorhabditis elegans
Source: WormEnrichr library GO Molecular Function AutoRIF Predicted zscore
Set type: genes predicted for the term from their co-expression with genes already linked to it

Genes (200):
adr-1 alg-2 amx-1 ani-1 ari-1.2 asd-1 attf-2 atz-1 B0205.1 bath-9 baz-2 bet-2 bir-1 bmk-1 bra-1 brc-1 brf-1 bub-3 C01G6.3 C02B10.4 C04A11.2 C05D9.7 C06E1.1 C07D10.5 C17E4.20
C35E7.5 C36B1.14 C39B5.2 C47E8.4 capg-1 capg-2 ccep-97 cdc-25.2 cdc-5L cdk-1 cdk-4 cdl-1 cdt-1 cec-4 cec-5 cec-8 ced-4 ced-9 ceh-83 chd-3 chdp-1 cht-1 citk-1 citk-2 cnt-2
coh-1 ctr-9 cya-1 cyb-1 cyk-4 die-1 div-1 dnj-23 dpff-1 dpy-26 dscc-1 dsh-2 E02D9.1 EEED8.15 efl-1 elof-1 emb-5 epg-2 erh-2 F12F6.1 F16B12.6 F28H6.4 F33E2.5 F33H2.3 F36D3.1
F44F1.6 F52D10.2 F54D5.5 fbxc-51 fcd-2 flh-1 flh-3 fzy-1 gei-4 gei-6 gfl-1 ham-3 hasp-1 hcp-6 hda-3 hel-1 his-72 hlh-2 hmg-1.2 hrpa-1 hrpf-2 hst-6 htz-1 icp-1 inx-2
inx-3 isw-1 jhdm-1 jmjd-2 K04G7.1 kbp-2 kle-2 knl-2 lag-1 let-418 lido-9 lin-35 lin-37 lin-53 lin-54 lin-65 lsd-1 lsy-12 lsy-2 M02D8.3 mcd-1 mcm-3 mcm-7 mdf-2 mes-4
mig-14 mis-12 mrg-1 ndc-80 nono-1 nrd-1 nrde-3 orc-4 pabp-2 panl-3 pap-1 pbrm-1 pcmd-1 pcn-1 pen-2 penr-1 phf-10 pig-1 pola-1 pri-1 prp-8 R09F10.3 rad-54.L2 rbr-2 rfc-3
rif-1.1 rnp-6 rsp-2 rsp-6 rtfo-1 scc-1 sdc-1 set-1 set-10 set-21 sex-1 sftb-1 ska-1 skp-1 smc-3 sms-2 snfc-5 spdl-1 spr-3 swan-1 swsn-1 swsn-2.2 swsn-4 swsn-6 swsn-7
swsn-9 sys-1 T05H10.4 T05H4.11 T26C12.3 tag-294 tam-1 tba-1 teg-4 top-1 top-2 tost-1 ubc-3 unc-37 ung-1 W05H9.2 xnp-1 xpo-1 Y42H9AR.4 Y82E9BR.1 Y82E9BR.17 zen-4 ZK1053.4 ZK154.5 ztf-18

Set: histone methyltransferase activity (GO:0042054)
